Relations of Homo sapiens FAM83A in curated interaction databases, through Pathway Commons

FAM83A interacts with BHLHE40 (IntAct/BioGRID) [PMID 32296183]; BRCA1 (BioGRID) [PMID 25184681]; CEP97 (BioGRID) [PMID 33961781]; CLTC (IntAct/BioGRID) [PMID 26496610]; CSNK1A1 (IntAct/BioGRID) [PMID 29789297, 36736316]; CSNK1A1L (IntAct/BioGRID) [PMID 29789297, 36736316]; CSNK1D (IntAct) [PMID 29789297]; CSNK1E (IntAct/BioGRID) [PMID 29789297, 33961781]; CYSRT1 (IntAct/BioGRID) [PMID 32296183]; DAZAP2 (IntAct/BioGRID) [PMID 32296183]; FGFR3 (IntAct) [PMID 32814053]; FOXH1 (IntAct/BioGRID) [PMID 32296183]; FOXI1 (IntAct/BioGRID) [PMID 32296183]; GCC1 (IntAct/BioGRID) [PMID 32296183]; GPSM1 (IntAct/BioGRID) [PMID 32296183]; GSN (IntAct) [PMID 32814053]; IQSEC1 (BioGRID) [PMID 33961781]; KIF20A (BioGRID) [PMID 31586073]; KRT34 (IntAct/BioGRID) [PMID 32296183]; KRTAP6-2 (IntAct/BioGRID) [PMID 32296183]; KRTAP6-3 (BioGRID) [PMID 32296183]; KRTAP8-1 (IntAct/BioGRID) [PMID 32296183]; MAGED1 (IntAct/BioGRID) [PMID 32296183]; MCCC1 (BioGRID) [PMID 33961781]; MGAT5B (BioGRID) [PMID 25416956, 32296183].
FAM83A interacts with NCBP3 (IntAct) [PMID 32960270]; NCK2 (IntAct/BioGRID) [PMID 32296183]; OBI1 (BioGRID) [PMID 33961781]; PLAGL2 (IntAct/BioGRID) [PMID 32296183]; PPP1R16B (IntAct/BioGRID) [PMID 32296183]; PRDM14 (IntAct/BioGRID) [PMID 32296183]; PSMA3 (IntAct/BioGRID) [PMID 32296183]; QARS1 (IntAct/BioGRID) [PMID 32296183]; SDCBP2 (BioGRID) [PMID 33961781]; SEC16A (IntAct/BioGRID) [PMID 26496610]; SMYD1 (IntAct/BioGRID) [PMID 32296183]; SUGP2 (BioGRID) [PMID 33961781]; TRIM23 (IntAct/BioGRID) [PMID 25416956]; TRIM27 (IntAct/BioGRID) [PMID 25416956]; UBASH3A (IntAct/BioGRID) [PMID 32296183]; UBQLN1 (IntAct) [PMID 32814053]; VSIG8 (BioGRID) [PMID 33961781]; VWA8 (BioGRID) [PMID 33961781]; XPO1 (BioGRID) [PMID 26673895].